Transcription factor: Zfp13 (zinc finger protein 13)
Species: Mus musculus
Database: DoRothEA, low-confidence levels D and E
Confidence scale: A (highest, curated) to E (lowest, predicted from motifs or co-expression)

Confidence E, positive mode of regulation (517):
Rarg, Slc25a11, Nherf2, Mxd4, Czib, Zfp174, Isy1, Ing4, Rbck1, Dennd6b, Babam1, Rad9a, Tecpr1, Zfp414, Exoc3l, Tut1, Sh3bp5l, Cnot3, Zfp282, Ring1, Coro1b, Tmem161a, Nprl2, Ubac1, Fam89b,
Fkbp8, Thap7, Bglap, Ccdc157, Sac3d1, Chmp1a, Trappc6a, Thap3, Ccm2l, Fuz, Ecsit, Ptov1, Cpt1c, Bola1, Ddx3x, Gtpbp3, Septin1, Mrps26, Ndufs7, Lamb2, Ankrd13d, Wdr18, Stk25, Ddah2, Nme3,
Tarbp2, Tmem134, Trim65, AI837181, Scamp4, B3gat3, Tnfrsf14, Zbtb45, Tmem79, Sugp1, Alkbh4, Snx21, Slc49a3, Fam3a, Lamtor4, Hdac11, Slc27a5, Dnal4, Ubxn6, Haus5, Tmem94, Rfx1, Snapc2, Xkr8, Wrap73,
Fbxw5, Zfp524, Slc27a1, Amdhd2, Fam98c, Map2k2, Pin1rt1, Zer1, Rfxank, Mtg2, Zfy2, Ranbp3, Cxxc1, Abhd8, Adck2, Pidd1, Igsf8, Uqcc3, Ppp2r3d, Polrmt, Taf6, Zdhhc1, Zfp444, Tmem203, Rps19bp1,
Sh2b1, Lmf1, B4galt1, Acbd6, Arrdc1, Poll, Shroom1, Mettl26, Sprn, Taz, Ssbp4, Spata33, Fhip2b, Nagpa, Zfp768, Inka1, Fbxl19, Lztr1, Mon1a, Pin1, Fdx2, Zfp341, Parp10, Med25, Wdr83,
Cacfd1, Mst1, Ap5z1, Slc35e2, Sirt6, Llgl1, Retreg3, Ankrd39, Cln3, Hsf4, Mcrip2, Axin1, Tmco4, Creb3l4, Gtpbp6, Tle5, Cdipt, Mrpl43, Usf2, Ehmt2, Rex1bd, Cenpt, Fam174c, Abhd17a, Gps1,
Naa60, Il17rc, Mboat7, Mospd3, Rras, Zfand2b, Uck1, Zfp579, Misp3, Dctn3, Zfp212, Mrpl28, Ciao3, Btbd2, Trim11, Vps37d, Zfp511, Deaf1, Plekhh3, Apba3, Rpusd1, Ccdc106, Mzt2, Scrib, Tigd5,
Tor2a, Spata20, Dmac2, Hdac10, Slc4a2, Zfp692, Stub1, Fbxl9, Pigq, Tmem223, Prr12, Hmg20b, Cactin, Fbxl15, Usp21, Fam50b, Slc75a1, Pak4, Shank3, S100a13, Smug1, Acot8, Ushbp1, Xylt2, Gnptg,
Shfl, Zdhhc8, Actr1b, Fastk, Ctdsp1, Dhps, Cdc34b, Repin1, Yipf3, Recql4, Mss51, Tbx2, Zglp1, Sirt4, Nsun5, Def8, Commd4, Ppp1r16a, Wdr24, Ppp1r37, Ddx21, Pfkl, Atp5f1d, Tcf3, Scrn2,
Brat1, Btbd6, Tepsin, Mrpl55, Gfer, Prr14, Gas2l1, Lrrc45, Ppp2r5d, 2310061I04Rik, Ptpn18, Lin7b, Tcea2, Nol3, Arap1, Dolpp1, Mcrip1, Cby1, Flywch2, Nfkbil1, Six5, Capn1, Sfi1, E4f1, Fam234a,
Bglap3, Hps1, Dgcr6, Zfp358, Marchf9, Lemd2, Rita1, Slc37a4, Rfng, Dgat1, Tmem86b, Clec11a, Tbkbp1, Cdpf1, Qtrt1, Parp16, Zfp386, Calhm2, Tmem205, Arap3, Mms19, Arl16, Mlst8, Tmem39b, Prpf31,
Prxl2b, Ssh3, Cdc34, Gatd1, Zfp213, Pinlyp, Dcaf15, Mcrs1, Ankrd54, Rabep2, Ap4m1, Cbr3, Cyhr1, Rabggta, Ube2j2, Tmem42, Mef2b, Ppp1r26, Nprl3, Swi5, Stard3, Ankrd23, Ppp1r13l, Leng1, Tpra1,
Zfp865, Sharpin, Ess2, Gtf3c5, Ogfod2, Lime1, Sema6c, Irf4, Aspscr1, Ssna1, Crocc, Dok1, Mob2, Zfyve19, Fbxl6, Mbd3, Tbc1d13, Armc7, Zfp141, Pheta1, Gpr137, Plpp7, Zfp719, Tyk2, Ctbp1,
Stk11, Tsr3, Pkn3, Sf3a2, Mus81, Rgl2, Slc12a9, Inpp5e, Madcam1, Gsdmd, Gpr108, Spout1, Entrep3, Rps6ka4, Med9, Nelfb, Nosip, Enkd1, Ppox, Dok4, Ptdss2, Tmem219, Zbtb48, Ndufa11, Snap47,
Noxa1, Myg1, Fbxw4, Bcl7c, Coa8, Pcgf1, Rexo4, Specc1l, Nthl1, Dvl2, Dnajc4, Gusb, Tsc2, Ercc2, Tab1, Dvl1, 9930012K11Rik, Rnpepl1, Dnajb2, Ppp1r35, Mthfsd, Bad, Zbtb46, Csk, Pspn,
Cldn15, Hras, Tfap4, Tmem129, Paxx, Zmat5, Tjap1, Pld3, Tradd, Tmem9, Acbd4, Rnf215, R3hcc1, Chd1, Rnf220, Lrrc75b, Ghdc, Cdk10, Pkn1, Rab24, Gpank1, Brf1, Irf3, Znhit1, Oxld1,
Tex264, Mob3a, Akip1, Hgh1, Nudt16l1, 1700003E16Rik, Wdr13, Phpt1, Fancg, Nubp2, Kctd15, Zfy1, Anks3, Frs3, Nr2f6, Ccm2, Trpt1, Zfp691, Dalrd3, Wdr54, Tsc22d4, Urgcp, Zfp688, Adck5, Borcs6,
Ints15, Trappc2l, Pygo2, Cdk18, Mvk, Ccdc22, Pla2g15, Mettl25b, Urm1, Tmub1, D1Pas1, Zfp428, Man1b1, Cars2, 2310033P09Rik, Sipa1, Ppt2, Rhbdd3, Gga1, Bcs1l, Mtif3, Gpaa1, Cptp, Rnf208, Ctns,
Cdc42ep1, Dgkz, Pih1d1, Cdan1, Sgf29, Arf5, Nelfa, Cep131, Pacs2, Map3k11, Dnase1l2, 2310011J03Rik, Tubg2, Lrfn4, Eci1, Rab40c, Sdhaf1, Plekhn1, Tmem222, Cops7b, Vps28, Hinfp, Rnaseh2c, Ubqln1, Mov10,
Lrrc14, Bscl2, Fcsk, Prickle4, Bglap2, Sigirr, Sorbs3, Pgls, Agap3, Rbm10, Pias4, Capn10, Msantd2, Cchcr1, Rabl6, Polr2j, Ccdc24, Lmf2, Josd2, Ccdc12, Scnm1, Naxd, Trmt2a, Cc2d1a, Pcgf2,
Polr2e, Alkbh7, Men1, Arl2, Commd5, Tmem240, Elof1, Sirt2, B020011L13Rik, Ccs, Dyrk1b, Tprn, Slc66a1, Dpp7, Zfp41, Iffo1, Mypop
